Set: Cerebral Amyloid Angiopathy
Species: Homo sapiens
Database: Enrichr library DisGeNET
Set type: genes associated with a disease
Resource: https://www.disgenet.org

Genes (44):
A2M, ABCA1, ABCB1, ABCG2, AOC2, AOC3, APCS, APOA1, APOE, APP, BACE1, BCHE, CCND1, CD40LG, CD44, CD68, CST3, DDR1, F2, GSN, HDAC9, HSPB2, HSPB6, HSPB8, IDE,
IL1A, ITGAX, ITM2B, LDLR, LIF, MBP, MCIDAS, MME, MMP9, NOTCH3, OLR1, PRNP, PSEN1, PSEN2, PTPRC, SUCLA2, TRAPPC12, TSHZ1, TTR
